Phenotype: Progressive spasticity
Species: Homo sapiens
Database: Human Phenotype Ontology gene annotations
Description: Spasticity that increases in degree with time.
Identifier: HP:0002191
Synonyms: Spasticity, progressive
Parent terms: is a Spasticity
Child terms with annotated genes: Progressive spastic quadriplegia (12)

Genes with this phenotype in their diseases (20):
- TAF8 (TATA-box binding protein associated factor 8): neurodevelopmental disorder with severe motor impairment, absent language, cerebral hypomyelination, and brain atrophy (OMIM:619972, 1/1)
- MSL3 (MSL complex subunit 3): Basilicata-Akhtar syndrome (OMIM:301032, 10/16)
- GALC (galactosylceramidase): Krabbe disease (OMIM:245200, 30/30)
- SELENOI (selenoprotein I): Autosomal recessive complex spastic paraplegia due to Kennedy pathway dysfunction (ORPHA:506353, obligate)
- SPG11 (SPG11 vesicle trafficking associated, spatacsin): Autosomal recessive spastic paraplegia type 11 (ORPHA:2822, very frequent)
- GJC2 (gap junction protein gamma 2): leukodystrophy, hypomyelinating, 2 (OMIM:608804)
- GLRX5 (glutaredoxin 5): Childhood-onset spasticity with hyperglycinemia (ORPHA:401866, very frequent)
- SERAC1 (serine active site containing 1): MEGDEL syndrome (ORPHA:352328, very frequent)
- DEGS1 (delta 4-desaturase, sphingolipid 1): leukodystrophy, hypomyelinating, 18 (OMIM:618404)
- POLG (DNA polymerase gamma, catalytic subunit): Alpers-Huttenlocher syndrome (ORPHA:726, frequent)
- CTNNB1 (catenin beta 1): severe intellectual disability-progressive spastic diplegia syndrome (OMIM:615075, 1/4)
- PLA2G6 (phospholipase A2 group VI): PLA2G6-related neurodegeneration, infantile-onset (ORPHA:35069, frequent)
- HSPD1 (heat shock protein family D (Hsp60) member 1): leukodystrophy, hypomyelinating, 4 (OMIM:612233, 10/10)
- NKX6-2 (NK6 homeobox 2): NKX6-2-related autosomal recessive hypomyelinating leukodystrophy (ORPHA:527497, frequent)
- TBCD (tubulin folding cofactor D): Early-onset progressive diffuse brain atrophy-microcephaly-muscle weakness-optic atrophy syndrome (ORPHA:496641, frequent)
- ZSWIM6 (zinc finger SWIM-type containing 6): neurodevelopmental disorder with movement abnormalities, abnormal gait, and autistic features (OMIM:617865, 3/7)
- DARS2 (aspartyl-tRNA synthetase 2, mitochondrial): Leukoencephalopathy with brain stem and spinal cord involvement-high lactate syndrome (ORPHA:137898, frequent)
- MECP2 (methyl-CpG binding protein 2): intellectual developmental disorder, X-linked, syndromic, Lubs type (OMIM:300260)
- OPA1 (OPA1 mitochondrial dynamin like GTPase): Behr syndrome (OMIM:210000)
- RPS6KA3 (ribosomal protein S6 kinase A3): Coffin-Lowry syndrome (ORPHA:192, frequent)

Further genes annotated to more specific terms (12):
- ACP5 (acid phosphatase 5, tartrate resistant)
- ARG1 (arginase 1)
- ARSA (arylsulfatase A)
- ATP13A2 (ATPase cation transporting 13A2)
- FA2H (fatty acid 2-hydroxylase)
- GM2A (ganglioside GM2 activator)
- NADK2 (NAD kinase 2, mitochondrial)
- PAFAH1B1 (platelet activating factor acetylhydrolase 1b regulatory subunit 1)
- PLAA (phospholipase A2 activating protein)
- PLP1 (proteolipid protein 1)
- PSAP (prosaposin)
- SPTBN1 (spectrin beta, non-erythrocytic 1)
